Organism: Xenopus tropicalis
Source: Alliance of Genome Resources disease annotations
Evidence codes: IEA electronic annotation

Associated genes (1):
- psmc1 (proteasome 26S subunit, ATPase 1): implicated via orthology, IEA based on PSMC1 (Hsa), Rpt2 (Dme)

Disease: neurodevelopmental disorder with poor growth, spastic tetraplegia, and hearing loss
An autosomal recessive intellectual developmental disorder that is characterized by poor growth, spastic tetraplegia, and hearing loss and that has material basis in homozygous mutation in the PSMC1 gene on chromosome 14q32.
Identifier: DOID:0081324
Synonyms: Birk-Aharoni syndrome; BKAH; NEDGTH
Parent terms: is a autosomal recessive intellectual developmental disorder; is a quadriplegia; is a Hearing Loss; is a Growth Disorders
